Relations of Homo sapiens RPL10A in MSigDB transcription factor motif sets, through Pathway Commons

RPL10A has its expression controlled by AHR; PAX4.